adult cervical connective
Drosophila melanogaster, FlyBase phenotype annotations (phenotypic class, or the anatomical structure affected)

Adult tract connecting the brain to the ventral nerve cord (Ito et al., 2014; Court et al., 2020). It emerges from the posterior gnathal ganglion (Ito et al., 2014; Court et al., 2020) and consists of 4 bundles of neurites in two bilateral pairs (one dorsal pair, one ventral pair) (Power, 1948). It contains around 3700 axons (Phelps et al., 2021).

Identifier: FBbt:00004019
Synonyms: CC; CCT; cephalo-thoracic cord; cephalo-thoracic nerve strand; CV; CvC
Parent terms: is a tract; part of adult central nervous system

Genes whose perturbation gives this phenotype (3):
- ari-1 (ariadne 1): ari-1<5777> PMID:10880484
- ems (empty spiracles): ems<1> PMID:9070327
- exd (extradenticle): exd<1> PMID:11180834
